Disease: optic atrophy
Species: Drosophila melanogaster
Database: Alliance of Genome Resources disease annotations
Description: An optic nerve disease that is characterized the death of the retinal ganglion cell axons that comprise the optic nerve.
Identifier: DOID:5723
Synonyms: atrophy of optic disc
Parent terms: is a optic nerve disease; is a Atrophy
Child terms with annotated genes: deafness-dystonia-optic neuronopathy syndrome (4); infantile cerebellar-retinal degeneration (2); spastic ataxia (9); Warburg micro syndrome (4); SPOAN syndrome (1); mitochondrial DNA depletion syndrome 16B (1); Halperin-Birk syndrome (1); episodic mitochondrial myopathy with optic atrophy and reversible leukoencephalopathy (1); PEHO syndrome (1); childhood-onset dystonia with optic atrophy and basal ganglia abnormalities (1); 3-methylglutaconic aciduria type 3 (3); Behr syndrome (1); Hereditary Optic Atrophies (41)
Evidence codes: IEA electronic annotation

Associated genes (14):
- wfs1 (wolfram syndrome 1): implicated via orthology, IEA based on WFS1 (Hsa)
- lsn (larsen): implicated via orthology, IEA based on SNF8 (Hsa)
- SdhAL (Succinate dehydrogenase, subunit A (flavoprotein)-like): implicated via orthology, IEA based on SDHA (Hsa)
- SdhA (Succinate dehydrogenase, subunit A (flavoprotein)): implicated via orthology, IEA based on SDHA (Hsa)
- Opa1 (Optic atrophy 1): implicated, CEA (P{lacW}Opa1<s3475>) PMID:18193945; CEA (PBac{WH}Opa1<f02779>) PMID:18193945; CEA (PBac{WH}Opa1<f02779>) PMID:19718456 | implicated via orthology, IEA based on OPA1 (Hsa), Opa1 (Mmu), opa1 (Dre)
- RpL24 (Ribosomal protein L24): implicated via orthology, IEA based on Rpl24 (Mmu)
- mtSSB (mitochondrial single stranded DNA-binding protein): implicated via orthology, IEA based on SSBP1 (Hsa)
- Ctl1 (Choline transporter-like 1): implicated via orthology, IEA based on SLC44A1 (Hsa)
- CG32590 (uncharacterized protein): implicated via orthology, IEA based on BORCS8 (Hsa)
- CG16935 (uncharacterized protein): implicated via orthology, IEA based on MECR (Hsa)
- Tbce (Tubulin-binding cofactor E): implicated via orthology, IEA based on TBCE (Hsa)
- beg (bad egg): implicated via orthology, IEA based on MCAT (Hsa)
- CASK (CASK): implicated via orthology, IEA based on CASK (Hsa)
- dare (defective in the avoidance of repellents): implicated via orthology, IEA based on ARH1 (Sce)

Shown not to apply (1):
- Opa1 : not implicated, CEA (PBac{WH}Opa1<f03594>) PMID:19718456

Further genes annotated to more specific terms (58):
CG2246, Klc, Rdh1, IFT54, CG30491, mAcon1, Rab18, MTPAP, mt:ND6, Coq4, CG13392, Cisd2, CG30495, Rab3GAP1, Sec31, p53, svp, CG17883, PolG2, CG17221, mt:ND2, MetRS-m, Fdx1, unc-104, CG43998,
Prps, Syb, Tim8, Jheh1, mt:ATPase6, Oseg6, mAcon2, Jheh3, CG45105, elm, Drp1, Cep290, YME1L, rho-7, mt:ND1, esn, mt:ND4L, Sod2, mt:ND3, CG41099, Afg3l2, mt:ND4, Jheh2, CG13601, Rab3-GAP,
Tim13, HGTX, CG34132, CG8204, CG42302, CG3842, CG43999, mt:ND5
